Organism: Homo sapiens
Source: Enrichr library DisGeNET
Set type: genes associated with a disease
Resource: https://www.disgenet.org

Genes (10):
AIFM1 DFNA49 DFNB27 DIAPH3 GJB2 LMX1A MPZ OPA1 OTOF PJVK

Set: Auditory neuropathy
